Organism: Caenorhabditis elegans
Source: GTRD 18.06
Method: at least one ChIP-seq meta-cluster of the factor in the promoter, -1000 to +100 bp from the transcription start site

Bound genes (2456):
tag-65, T21B4.t1, ccdc-47, jhdm-1, R05F9.14, sup-39, F40F11.3, dhs-2, F01G4.6, C33A12.4, F59B1.8, D1053.2, glel-1, F27D4.7, C40C9.8, R04E5.9, arp-11, bcmo-2, cpr-9, rme-4, git-1, Y75B12B.16, lhgd-1, hsp-90, 21ur-9628,
tag-278, T05A12.4, wdr-46, C49A9.10, C16D9.10, T26E3.13, pms-2, akap-17A, T26E3.4, F29A7.4, C09E7.7, gpa-7, ssup-72, lin-53, dip-2, T23F11.10, clh-5, clic-1, dhhc-9, F27C1.2, 21ur-15028, Y82E9BR.t1, F43B10.5, mys-1, C47D12.2,
hpo-29, B0546.4, ZK643.2, btbd-10, czw-1, tos-1, F32B5.9, M106.6, F09B9.7, F32A11.1, ecps-1, micu-1, hda-11, W01C9.6, R10E11.10, ZC190.14, 21ur-1357, pinn-1, Y77E11A.7, F54C9.14, acdh-9, unc-73, C45G9.2, acs-2, ZK563.8,
pqn-87, D1007.20, lev-9, W02C12.4, F53C3.6, scc-2, nucb-1, srr-10, K03E5.6, plin-1, C24G6.10, 21ur-11705, eif-3.I, H06I04.11, kbp-4, pola-1, W04D2.4, F21C10.10, F31F7.5, F54C9.17, T03F7.10, C33A11.2, T23G11.12, F57B7.9, gpx-5,
gob-1, ify-1, maco-1, Y54G11A.7, spn-4, ZC477.3, sri-5, C15C6.3, R03G5.6, C40C9.6, ltd-1, aipl-1, gly-9, C36E6.11, T07H6.t2, R11.t3, T02C12.6, R07E5.7, R01E6.11, unc-33, lmp-1, mrps-35, mig-5, ddx-17, lig-4,
wbp-4, F11A10.9, sls-2.2, mak-2, 21ur-15048, C35B8.6, F13D11.15, F59C6.18, sup-5, F44E7.4, lev-8, F54D10.5, R03G8.4, Y75B8A.31, lin-40, lit-1, epg-8, frm-10, bath-42, grld-1, F44E5.4, F26F12.15, T20B5.5, pdtf-1, F01D4.5,
C24H11.13, cku-80, mtm-3, Y37A1B.337, lpd-9, F53E10.1, ssb-1, dnj-29, mlcd-1, pptr-2, micu-3, aqp-2, C17G1.9, F09F7.6, sax-2, aka-1, Y75B8A.23, rps-3A, 21ur-7760, F19C6.2, H06I04.12, F07A11.15, F17H10.1, T28B11.17, rpl-41.2,
F35A5.8, 21ur-3045, T28B11.1, trap-1, F08G2.5, bus-6, F54F2.13, 21ur-941, R13H4.13, mir-4929, asb-2, C42D8.t1, apm-1, Y38E10A.24, F59C12.11, sluh-7, 21ur-4553, F13D11.12, R10E4.1, paqr-1, T27A8.8, W08G11.6, K02D10.8, hsp-110, dhhc-4,
fdx-2, dcn-1, C08D8.3, rps-14, F52D10.9, F13D11.9, agt-2, smg-2, F40F9.15, sor-3, F42A9.18, met-1, Y67A10A.14, dvc-1, C01G6.13, cls-2, clec-53, F55A11.10, T20F10.2, cogc-2, F08B6.6, let-607, mob-2, cdc-48.1, B0491.6,
lin-49, 21ur-12998, nmad-1, meic-1, nep-26, F53B3.3, pkhm-2, rps-13, Y65B4BR.10, snx-13, mir-8212, C27H6.5, linc-129, 21ur-14704, 21ur-8976, ruvb-2, pcaf-1, fbxa-76, cpr-4, ncs-4, ndub-8, nfya-1, efl-1, W03C9.9, ddp-1,
21ur-12705, tif-1A, his-67, C37A2.t1, C14B9.11, nuo-1, ZK484.6, C36E8.11, Y39B6A.43, 21ur-8835, flcn-1, 21ur-9098, Y62F5A.12, mekk-3, C17C3.23, F55A11.13, cert-1, acs-16, pqn-21, ZK265.11, AH9.7, mdt-1.2, C05D2.13, rpl-36A, icl-1,
C02B4.t1, K11D2.4, cyn-7, Y17G9B.5, zip-2, duo-3, F59C12.9, ears-2, mir-1831, cyc-2.1, gfm-1, 21ur-13550, ppfr-1, Y67H2A.2, 21ur-3500, K02A4.11, F58A3.6, T05A12.3, dhs-25, linc-2, znf-782, rsp-6, F56A8.3, dhs-28, Y71G12B.37,
aps-2, T19E7.25, rcor-1, agl-1, K06A4.13, C04C11.8, F40F11.5, F47G6.t1, T08B2.13, T20B5.2, pfd-6, atp-1, gsox-1, Y57G11C.1135, dnj-19, ced-9, 21ur-10524, F38B7.15, rpb-3, mtm-5, nhr-255, vps-51, 21ur-1581, 21ur-12530, ZC455.t1,
C05C10.3, vha-13, Y39A1A.22, nac-3, mrps-21, ikb-1, 21ur-2239, asg-2, R06C1.10, spe-39, R04D3.t3, C37H5.5, M01F1.9, ZK265.10, F07A11.10, 21ur-3359, ippk-1, atad-3, nol-56, F22F1.t6, atx-2, 21ur-7749, F36A2.9, T20B5.4, atg-18,
mdt-6, F42C5.14, F57G12.6, cct-1, melo-1, C07A12.19, K04B12.8, mir-353, cel-1, T21B4.18, twk-5, K08B12.6, pfd-4, idhg-1, C40H1.7, aco-2, R151.1, C02D5.2, cct-7, fau-1, F10E9.5, C34B4.2, C33G3.t2, C37H5.16, linc-126,
sas-4, B0272.3, Y73B6BL.284, ZK593.14, 21ur-14312, Y71H2B.8, sar-1, hrg-1, vps-72, nhr-64, E02H1.1, pabp-2, Y111B2A.33, metl-1, nlt-1, dhhc-14, smu-2, F19B6.1, algn-5, T13H2.9, lin-23, C26B2.7, his-37, col-71, R13A5.7,
prel-3, gst-27, aqp-9, 21ur-13802, 21ur-11431, ost-1, 21ur-3824, daf-19, Y38E10A.t1, hmg-1.1, spr-2, ZK546.20, cav-2, M7.15, C08B11.13, F25E5.8, F08G12.3, sec-61.G, set-26, Y25C1A.8, pas-4, elb-1, Y53F4B.48, T27E9.2, 21ur-8477,
F12F6.13, T20D4.13, C31E10.5, ent-6, 21ur-5629, C01G10.7, C16B8.t3, C02B4.8, F02D10.11, B0524.6, rps-15, sym-4, spe-48, 21ur-14806, crt-1, mdt-22, acy-1, rpl-31, Y37E3.29, F31F7.1, haf-6, T06G6.15, cebp-2, spp-5, F46H5.2,
otub-2, set-2, R160.11, nrfl-1, iff-2, Y71F9AL.21, T18D3.1, knl-2, dad-1, T07A9.12, mdt-19, emb-1, 21ur-5389, wts-1, rund-1, W04D2.14, Y37E3.20, try-3, F55H12.7, unc-14, 21ur-7860, Y75B12B.11, T28F4.4, F01G12.15, F59C6.19,
cgh-1, ins-39, Y57G11C.3, unc-23, cox-6A, D2030.2, mir-8196.1, T10B5.4, 21ur-4225, hsp-60, ctf-4, his-62, 21ur-3019, lst-5, rpl-12, ZC506.1, exoc-7, 21ur-944, mut-15, Y46E12BL.2, 21ur-13544, R106.6, 21ur-3628, smrd-1, T26G10.1,
rpr-1, eef-2, F44A2.5, C01G8.10, tir-1, adm-2, C16D9.13, F32H2.10, T19C4.11, C10F3.15, myrf-1, Y49F6B.2, ztf-3, vps-32.1, rbm-25, M57.t1, 21ur-7318, Y39A1A.28, pho-9, hum-5, ZK688.5, lrpr-1, B0507.3, plpp-1.2, 21ur-11542,
vps-37, acl-1, C52E4.8, 21ur-10927, K04B12.2, F56C9.10, rhy-1, F16A11.13, K07C10.2, tasp-1, C04C11.16, T06E8.2, rnp-6, sly-1, F46C8.17, adr-1, F32A6.t1, unc-89, C27C12.4, edc-4, 21ur-11836, rsl-24D1, C06A6.14, C14A11.9, jtr-1,
Y37A1B.331, F55C10.8, F08B6.7, atp-2, F54C9.12, 21ur-4621, rbr-2, C26G2.4, wrm-1, F09B9.8, myrf-2, T23H4.t1, dnsn-1, popl-1, linc-35, C26G2.11, asna-2, ppcd-1, F44E5.14, 21ur-1815, lias-1, C08F8.13, klp-18, mpdu-1, 21ur-11734,
rps-27A, 21ur-2296, 21ur-13033, B0412.7, C04G6.2, F46F2.12, F19C6.11, Y48G8AL.19, pdi-6, col-185, adh-1, anmt-3, npp-13, Y111B2A.12, C30E1.9, eef-1G, cpz-1, rbg-3, eor-2, C25F6.15, T04C12.21, K02A4.3, 21ur-11384, Y57E12B.5, Y24D9A.9,
E01G4.3, C09G9.1, C18A3.12, swt-4, ZK593.13, C51E3.12, W06H8.17, K10D2.5, K10C3.10, F42A10.t2, 21ur-8766, nspc-17, T24B8.22, K04G11.8, ubr-4, mrpl-49, C40H5.t1, T26A8.6, pir-2, his-24, arrd-19, mvk-1, F48E8.8, T19C4.16, R151.14,
M163.19, snf-11, mir-52, tres-1, dyn-1, smg-8, ced-5, rpb-11, F35D11.4, 21ur-13651, folt-1, linc-92, sld-2, tbb-1, rbc-1, pdi-2, app-1, T08B2.t1, uba-5, dnbp-1, ceh-38, C55A6.10, H06I04.8, cnnm-2, F44A2.t1,
rpl-5, R11B5.t2, Y22D7AL.10, F58F6.10, C13G3.8, 21ur-14318, toca-1, nhr-135, tent-5, tmed-10, T25D3.5, sop-2, epn-1, cdc-14, nhr-142, T28B11.14, F13D11.13, prp-40, K02E2.11, M02F4.t2, citk-2, Y41D4A.6, T23F6.3, W03C9.5, hlh-1,
uba-2, npp-3, C28G1.t1, wdr-23, tub-2, F22F7.7, W08A12.2, cept-2, ZK287.11, F54E7.11, C04A11.t1, W09D6.t1, Y116A8C.9, K08F11.7, 21ur-8122, lron-10, C24H12.4, lis-1, Y39E4B.6, rab-18, rpn-11, F17C8.10, Y67D8A.6, T14G8.3, cdk-7,
cest-5.1, F13A7.14, ntl-11, Y37A1B.336, F13H8.2, lntl-1, T15B12.t1, R08D7.8, cct-8, F44A2.9, Y37A1B.330, sec-61.A, szy-20, F02C12.1, snu-66, 21ur-6602, C05D2.16, jmjd-4, C09B8.4, cec-5, H18N23.2, spat-3, F26F12.11, ccz-1, madf-9,
srh-2, T10B5.3, F25H2.15, C09B7.2, rps-17, cmtr-1, linc-153, F09E5.3, allo-1, wht-3, din-1, H06A10.t1, mcm-3AP, atf-6, lst-6, gpa-1, C45G9.11, T06G6.13, hsp-1, Y57E12AL.6, dpy-22, K02F2.11, rib-2, F15G9.t2, rsp-2,
gut-2, pafo-1, 21ur-15210, nola-3, asd-1, F54H12.9, F01D5.14, K04G7.1, Y17G7B.18, kvs-3, F13G3.10, taf-7.2, D1005.10, T28A11.2, C26G2.5, Y57G11C.5, F15G9.8, let-630, phip-1, rpl-39, pcn-1, cytb-5.1, npp-7, zak-1, ech-5,
unc-85, pcmd-1, VF15C11L.2, 21ur-7825, R11B5.3, ekl-1, F55A11.1, paa-1, exc-5, Y82E9BR.30, mir-2, pcm-1, ztf-7, mir-58.1, F59C12.t3, Y53G8AM.8, C46G7.110, 21ur-14513, hsp-16.2, tag-281, epc-1, F52E1.16, T25D3.8, ccar-1, col-72,
ift-81, R04D3.t2, mrpl-47, C16D9.11, F54C9.16, F39G3.3, ucr-2.2, K11H12.13, rbg-1, F01G12.9, C25A11.2, tbc-14, cdk-9, eif-3.C, smo-1, rps-12, linc-81, Y57E12B.7, shk-1, K07D4.2, T24B8.12, Y42H9AR.4, slrp-1, R05D7.2, F35F10.1,
hxk-3, nduv-3, F32D8.13, M02F4.t1, suox-1, fbxb-85, Y43F8C.22, pqn-70, lgg-1, ufd-2, Y82E9BR.27, W09B6.4, ZK20.8, C06G1.t1, F44B9.8, nhr-65, F47F6.13, W07E11.7, ucr-2.1, C40H5.13, R07E4.5, C02B10.3, spd-2, D2092.13, C27F2.9,
misc-1, ubc-12, R11.t2, T12A7.6, D2024.15, R01B10.7, 21ur-6681, F02D10.12, ifbp-1, C02F12.t1, unc-108, C28G1.9, C37A2.8, K03C7.4, tig-2, tmem-107, 21ur-8200, knl-3, uncp-18, WBGene00021803, mrps-16, T05A8.9, fbxl-4, D1046.6, T01B4.7,
rae-1, F53C11.5, Y42H9AR.1, ZC47.8, F54D5.22, dli-1, bop-1, R10D12.13, chd-7, T10B10.14, C46F11.8, ttll-4, F19C6.9, ldh-1, pab-2, K10B3.5, lin-7, rde-4, gly-5, 21ur-844, ZK1290.22, 21ur-9309, F25D7.9, F59F5.9, mir-80,
C04G6.12, F31F7.6, srpr-1.2, T14B1.1, ptr-24, 21ur-2469, F29G9.10, K08D12.3, W02H3.t1, C45B11.8, K02C4.2, enee-1, F47D12.9, 21ur-15024, sup-17, rps-19, 21ur-7810, npp-12, ets-4, C53C7.t1, imb-3, Y39B6A.5, pde-6, T04C10.9, eif-2Bgamma,
dpy-27, algn-13, 21ur-205, sftb-1, sop-3, mex-1, algn-14, F09G2.14, ftt-2, spd-5, ekl-6, larp-1, W03G11.t1, prpf-4, Y57E12B.8, T23G11.11, mir-8186.2, hel-1, K02A4.t1, azin-1, mrpl-55, mask-1, 21ur-7899, rps-10, fbp-1,
Y39B6A.37, K02A4.4, ZK1321.5, W03H9.2, 21ur-10547, K11H12.t1, C26F1.14, C04A2.16, Y41D4A.4, E02D9.1, C33A12.3, ekl-4, C05E4.16, ZK994.7, xpo-7, DL2.1, 21ur-592, C53B4.3, 21ur-11780, acer-1, unc-60, Y57G11C.1146, DY3.12, F26E4.16, C01C4.5,
timm-23, sip-1, gpap-1, 21ur-13444, ZK643.9, mppb-1, trr-1, ZK20.9, 21ur-6081, linc-108, F35F11.4, F58H1.6, F13C5.2, eif-3.B, F36A2.7, Y73B6BL.29, mig-22, nhr-57, D2023.1, 21ur-4977, ZC204.14, R01E6.18, F59C6.15, 21ur-14944, nosr-1,
Y39A1A.21, rpl-32, 21ur-15008, hmg-1.2, 21ur-7936, ptrn-1, nhr-56, T18D3.t1, 21ur-8889, erh-1, F18H3.7, C24H10.2, arrd-21, cpsf-1, H41C03.3, T14G11.1, rps-26, F41B4.1, lec-5, ndx-6, F46B6.15, F40E10.14, dnj-14, Y67D8C.16, H36N01.1,
F42C5.16, hcp-6, T10B5.13, F09A5.11, nol-10, C04A11.2, ipla-2, Y34D9A.3, sec-61.B, gcy-33, C03B1.13, F59A6.11, sym-3, W05B5.1, C01B10.49, 21ur-8832, kgb-1, pek-1, Y24D9A.10, cct-6, nhr-47, mib-1, usp-48, Y32B12B.4, ZK970.10,
21ur-13751, Y37E11AM.2, Y48A6C.4, srh-16, drr-2, C06A1.9, ndk-1, W06H8.13, sel-10, swsn-6, C43G2.26, F47C8.4, H38K22.8, 21ur-14207, mrpl-28, mob-3, ubql-1, acin-1, coel-1, nsf-1, pat-4, mev-1, bir-1, 21ur-13939, T03G6.t1,
mir-64, T04C10.7, C37H5.13, 21ur-3341, Y37A1B.332, lin-35, his-68, pld-1, fubl-3, ags-3, dpy-23, unc-98, prp-8, bbln-1, D1046.11, C26C6.12, F56C3.t1, fbxl-2, rsp-1, spk-1, cox-6C, ska-1, 21ur-15670, 21ur-1087, taf-12,
hil-7, F22F1.9, nprt-1, vps-36, F25B4.4, rpn-3, C27C12.1, cyd-1, ncs-2, C24H11.t1, abu-8, C02B4.t2, chst-1, rad-51, eat-16, F52H2.t1, F10E9.7, pak-2, F27C1.17, Y111B2A.34, F01D5.12, rpl-18, R12C12.13, ipla-6, ile-2,
lron-8, daf-3, imb-1, F46G11.t2, pck-2, mir-55, eelo-2, apa-2, T19H5.4, lmd-2, C01G10.10, T25C12.8, C17H12.2, ubq-2, F38E11.10, rgs-6, F46C8.16, rbd-1, 21ur-1867, F53C3.1, reps-1, hsp-6, T20B12.12, vab-10, Y38A10A.10,
ife-2, ain-1, dhhc-7, snr-2, T08B6.64, idhb-1, F33A8.11, 21ur-10250, cids-2, C24G6.12, H06I04.13, txdc-9, vwa-8, 21ur-1645, smu-1, K02A4.9, F57G12.1, C46F11.4, R13A5.16, cnt-1, F09E10.14, pfd-1, F08B12.4, unc-76, clpp-1,
rbm-3.2, T13H5.1, srpa-68, wshc-2, B0350.84, dot-1.1, wdr-62, etr-1, F38E1.6, alh-1, C18B12.9, mics-1, C56E10.3, puf-9, C17C3.22, gbb-2, F43B10.4, coa-3, T21B4.19, F40H3.9, Y53H1B.2, F25D7.6, W04C9.6, F55A12.5, ndua-2,
glr-6, F35B3.7, 21ur-356, rpl-28, R186.8, twf-2, C55A6.1, hach-1, cbp-1, F17E5.2, R12E2.13, mir-65, zfp-3, D1007.22, mrps-28, R107.5, sta-1, rga-1, C46C2.8, maph-1.1, lido-7, sma-2, let-70, Y41C4A.11, F41D9.t3,
F59C12.10, alh-9, jun-1, R13H4.2, ZC247.2, Y74C9A.6, cap-2, ZK484.9, mbk-1, linc-50, linc-103, 21ur-6742, cysl-1, syd-2, bud-31, sls-2.4, ubc-6, 21ur-2786, C06A5.3, hrpu-1, F09E5.22, Y59A8B.24, T22C1.1, F52H2.10, hrpk-1,
T04C10.8, plp-2, F21F12.2, H09I01.2, nhr-206, arrd-18, mir-354, F25H9.7, K07A9.5, T19E7.29, F16A11.5, mrpl-23, npp-8, ZK678.t1, F13G11.145, F28F5.11, ahsa-1, scpr-1, clsp-1, C14F11.14, ttc-7, F22E12.9, 21ur-14817, eas-1, rpl-15,
F32A6.12, F17H10.t1, swsn-7, H09I01.4, pcf-11, F22E5.6, phka-1, pix-1, Y54G11A.2, C05D2.17, immt-1, C07A9.9, 21ur-10890, rbm-39, C34D10.1, egl-4, pqn-94, fbxa-77, C43G2.25, gsy-1, mcm-10, R12C12.8, hyls-1, T27D1.4, K06A4.t1,
ppk-3, cyn-1, rpl-11.2, tag-18, Y34B4A.15, F30A10.9, Y53F4B.47, F54E4.14, B0350.73, F57F5.7, F09B9.t1, ric-3, linc-91, cox-14, apb-1, F22F1.6, C02F4.10, mans-3, hmg-6, vhp-1, crml-1, perm-3, aat-3, ints-4, mir-90,
mel-26, mcrs-1, sti-1, gcy-35, drap-1, cyn-4, 21ur-15148, Y45G5AM.11, F17C11.24, R151.12, lin-9, dpsm-1, rheb-1, ZK1290.5, nipi-3, ZC64.5, snr-1, har-1, eif-3.E, hxk-2, nhr-48, F35G2.14, npp-14, B0393.12, rsp-7,
21ur-3962, F38B7.16, C10C6.8, Y47D3A.1, mig-38, F02C12.3, gsa-1, 21ur-409, F09E5.18, 21ur-5871, C41C4.9, K11H12.12, linc-138, zwl-1, F38B7.3, F47B10.11, snu-13, pgph-3, F47G4.9, F21D5.7, 21ur-15099, cyn-10, T24A11.7, slc-25A42, nstp-6,
cul-3, 21ur-1261, W06B11.7, W02B3.3, K04F10.7, 21ur-8796, wip-1, tsr-2, hpr-17, T22B7.7, ten-1, 21ur-11187, Y94H6A.3, thum-1, smr-1, F12F6.14, linc-69, oac-14, pde-12, Y59E1B.t2, Y73B6BL.282, erfa-3, mom-1, swsn-3, F56D1.11,
W06H8.6, rom-4, cfim-1, sdc-2, R151.11, Y51H4A.939, lin-66, 21ur-206, nep-25, 21ur-6661, rbm-7, W06H8.5, jmjd-1.2, W08E12.7, mdf-2, F09E5.11, F44D12.17, linc-27, tag-280, atf-4, M88.10, mrps-7, W03F8.4, cpf-2, CC8.2,
epg-7, mtx-1, R01E6.16, F08G2.13, C36E6.2, Y71F9AM.7, pkc-3, gcn-1, sys-1, W04D2.7, F38E11.25, ccch-1, thoc-3, DY3.11, icd-1, sec-15, C41G11.18, ska-3, dpyd-1, F32E10.10, F02E9.5, pqn-42, nhr-32, glo-4, intk-1,
21ur-8703, linc-54, crh-1, T28F4.1, 21ur-10433, set-4, sec-24.1, Y53F4B.9, C07E3.15, idpp-14, nrsn-1, hlb-1, mir-8209, Y17G7B.25, Y43E12A.6, 21ur-270, R01B10.2, W08E3.4, dgat-2, cox-4, vps-25, tomm-20, C26D10.4, Y56A3A.33, Y38A10A.8,
F38E9.8, sqv-3, F56G4.6, F33C8.9, Y38F2AR.16, mre-11, Y39G8B.2, uggt-1, C36B1.16, 21ur-13318, egl-30, lpd-7, F56H9.2, C18A3.14, dhhc-10, C26F1.13, set-21, K07C5.13, gda-1, aagr-2, scpl-3, T19A6.1, T14F9.13, mir-56, F54E4.17,
ntl-2.1, unc-16, miz-1, gst-5, rps-5, col-63, K10H10.11, C23H4.11, xbp-1, C06A6.2, 21ur-6138, C01F6.13, 21ur-12231, W09D6.t2, citk-1, ZK829.13, ZK970.11, vha-1, D1046.t1, teg-1, H06I04.9, dnj-9, snr-4, F42A10.t1, Y55F3BR.19,
F44A2.10, Y55F3BR.17, T19B4.9, 21ur-6510, F07H5.5, rps-23, 21ur-8108, ndua-8, 21ur-14870, cmk-1, col-38, smgl-2, epg-6, eef-1A.1, R05G6.5, rpl-22, clik-1, eel-1, sir-2.2, W06H8.10, Y48B6A.21, Y71H9A.9, eef-1B.1, Y119D3B.12, ubc-3,
cpi-2, fib-1, T19C3.11, rps-20, spas-1, sav-1, C34G6.13, mif-3, rsr-1, T24H10.11, 21ur-12120, rpl-6, mir-241, ife-4, anmt-2, pept-1, nex-2, Y75B12B.12, 21ur-8662, F32D8.5, C54H2.10, ttc-4, K10H10.14, 21ur-14338, vha-8,
Y45G12B.2, tag-124, H36N01.4, ZC247.6, cup-14, hat-1, sre-23, hlh-30, 21ur-8802, sgt-1, 21ur-12119, 21ur-13616, M03C11.3, C09H10.13, cup-16, 21ur-2216, 21ur-1359, vha-9, mes-2, F35A5.12, rsu-1, lin-15B, C43G2.t1, F28C10.3, 21ur-3838,
pdhk-2, F56B3.11, K07A1.19, B0393.10, C07A4.4, ufd-3, rab-3, F18H3.4, K02C4.7, W06B11.9, 21ur-10734, T06C12.16, Y69E1A.9, rps-18, K09A11.t1, ugt-26, mif-4, C14B9.13, T02E1.2, dhs-8, Y53F4B.11, linc-34, linc-82, mab-10, F09G2.2,
nos-3, F44E7.17, Y57E12AL.1, rps-21, F56F3.10, ubxn-3, C31E10.6, F29C4.9, C01G10.9, gpc-2, ubc-7, ZC477.15, wve-1, F46C5.6, rpl-23A.2, W04C9.4, haf-3, anr-20, C53B7.8, cdc-6, par-5, F37F2.2, T06E8.4, F55A12.16, C37C3.16,
21ur-15257, F52H2.t2, sqd-1, tbg-1, T28B4.14, ZC410.9, T24B8.19, seip-1, C16A3.11, larp-5, Y111B2A.25, 21ur-13186, F01G12.t1, C18E9.5, T03F7.14, 21ur-9489, tre-1, Y17D7C.3, gstk-2, B0212.t1, mgrn-1, C17H12.32, 21ur-12378, R01H5.2, T23H2.3,
F29A7.6, mfsd-8.1, usp-4, 21ur-2361, nasp-2, W04C9.2, rde-2, F29B9.11, F57A8.1, B0035.3, 21ur-150, F13D11.19, hpo-26, C14B9.t2, cye-1, act-3, lin-13, rbx-2, mig-17, C53C7.t2, tns-1, ZC21.8, dnj-28, math-33, T01B4.t1,
mrp-2, nath-10, atp-3, F16B12.6, nhr-7, daf-16, dnj-12, E03E2.t1, W01C8.5, F28D1.13, F22D3.7, 21ur-62, phb-2, gfi-2, trap-2, 21ur-3285, dur-1, D2021.6, hex-3, rpl-18A, smy-2, Y55B1AR.2, F41G4.11, H37A05.6, R12C12.6,
Y41D4B.4, W01A8.2, F46G11.19, 21ur-6245, rde-8, K11D9.6, F20D12.12, plrg-1, Y71H2AM.20, manf-1, T24B8.7, rps-24, sls-2.8, ndrr-2, 21ur-4109, gcc-1, aars-1, hsp-3, 21ur-3741, nduc-2, T28B4.t1, nduf-11, C30C11.14, F56A8.10, rab-7,
simr-1, LLC1.120, W01G7.4, aakg-5, C09H10.5, Y41C4A.9, vbh-1, M117.11, vig-1, madd-3, enpl-1, C09H10.11, pfs-2, C17G10.12, M117.12, gldi-8, sca-1, hpo-9, W02H5.17, 21ur-14027, C18A11.13, T10B10.4, fahd-1, C26F1.3, lmn-1,
abtm-1, F26E4.14, attf-3, F39B2.14, C34E10.10, T06D8.17, C07H6.2, sto-4, wshc-4, cnb-1, T12A7.12, gst-42, him-17, npp-6, F10D7.5, htz-1, sdha-1, pqbp-1.2, ZK678.11, F40F9.14, unc-40, glit-1, pqn-51, C07H6.9, Y38E10A.22,
21ur-12859, 21ur-8837, bath-36, acy-3, ZK697.16, B0334.12, Y87G2A.1, 21ur-6496, C37C3.2, 21ur-138, cox-5B, F52E1.15, Y48G8AL.13, C52E4.14, ugt-20, sms-2, W01C8.13, rpa-2, cebp-1, C16B8.t2, C49F8.10, Y67D8A.7, rpl-21, mtss-1, mrck-1,
F41G4.10, F40B5.2, 21ur-15640, gst-7, mir-54, snrp-40.1, pro-1, lec-9, phm-2, ran-5, ppm-1.A, ahcy-1, Y106G6H.16, 21ur-8870, R07E4.3, F09C8.2, D2023.12, F10E9.11, rbm-3.1, F57B10.17, T09B4.3, dpm-3, 21ur-14678, R04A9.t1, csq-1,
Y23H5B.7, trap-3, C41D11.3, Y43F8B.2, mir-47, osta-3, F09E5.9, Y53C12B.1, nduf-7, W06H8.9, vha-12, ubc-9, 21ur-11143, pde-4, C08D8.6, dbt-1, smc-3, H36L18.5, 21ur-6692, 21ur-14662, F29A7.3, H06A10.3, vpr-1, rtfo-1, srpr-2.2,
vps-60, F12F6.17, frg-1, hpr-9, ZK287.7, elof-1, WBGene00016041, 21ur-3021, F22E5.13, Y41C4A.23, rpl-7A, C01B10.48, C17H12.31, K07C10.6, 21ur-7330, C56C10.15, chmp-7, snt-2, nhr-68, T06E8.3, T10B10.11, T19E7.26, ddo-2, ngat-1, EGAP1.1,
F16A11.9, rgef-1, atg-9, mir-66, F17H10.8, tba-2, mrpl-17, ZK285.2, ash-2, lin-46, F54D8.7, cnk-1, F35G2.1, Y18D10A.3, cup-2, tag-340, 21ur-2599, mog-3, mrg-1, pifk-1A, wapl-1, 21ur-1572, 21ur-13946, ztf-9, gmps-1,
mir-5549, F38A5.2, 21ur-13, pqn-59, nhr-50, spd-1, Y106G6E.7, wdr-5.3, mir-53, ekl-5, VC5.2, rpac-19, Y82E9BR.3, C45B11.9, ZK994.t2, npp-18, mtcu-2, C52B9.16, ZC443.3, nhr-66, mfsd-13.1, F22B3.16, rde-10, F02D10.t2, lin-28,
kin-1, F17C11.15, R106.8, R186.3, F57F5.t1, C02F5.15, copb-2, bmy-1, mrpl-15, C51F7.3, ZC477.4, F38H4.15, mir-229, elpc-2, Y55F3BR.15, C01B10.9, C34B7.1, rpl-23, bet-2, ifet-1, R01H5.t1, ppm-2, F26F2.7, swp-1, klc-1,
F10E9.4, T09B4.8, F16A11.7, M28.13, ubc-25, Y57A10A.38, mrpl-12, 21ur-1368, tim-1, T10C6.15, DL2.2, taf-4, ints-9, W05B2.8, zfp-1, sco-1, T18D3.9, T28B8.1, tag-325, lpd-2, dld-1, ZK1248.21, C25F6.12, pha-4, F46G11.t1,
syf-2, F44E5.5, C17H12.35, Y46E12BL.9, upb-1, wee-1.3, T24H10.1, nurf-1, 21ur-4615, hst-2, F54C4.4, pbrm-1, F26F12.3, mrps-17, F57A10.2, F31D4.2, 21ur-12807, mpz-5, cul-4, unc-115, spcs-2, fbxb-58, rpl-14, F37F2.4, F48A11.4,
C26E6.16, nape-1, 21ur-5229, Y41C4A.24, mrpl-40, fkb-1, C43G2.30, T07F10.3, akt-2, W09D6.10, 21ur-9930, Y59A8B.37, M02B7.2, WBGene00017915, exos-4.1, K02A11.10, R06C1.8, T03F7.8, lec-4, agxt-1, C28G1.2, panl-3, T20F7.1, sma-10, fbxa-90,
T24A11.8, copz-1, rpl-36, F46G11.11, tag-294, nhr-256, C07A9.14, K11H12.8, malt-1, T04D3.t4, B0348.10, mcm-4, rab-5, W09G10.t1, Y15E3A.8, polh-1, Y37B11A.3, F33C8.7, nhr-49, aps-1, F11C1.1, C18B12.4, E01B7.2, ttr-36, rpl-9,
egg-5, Y119C1A.1, sec-3, nra-2, fipr-17, 21ur-15419, F52C9.10, F48G7.4, C04E7.t1, coh-1, rps-15A, Y23H5B.10, tofu-1, mog-4, rbc-2, sls-2.1, C18C4.17, D2021.5, hrpa-1, par-2, F52H2.14, gfi-3, fkb-6, F47G4.13, Y37E11C.3,
bag-1, ZK563.t1, W03C9.11, Y97E10AR.1, ego-2, fubl-2, pgm-1, C24H11.2, serp-1.1, Y49F6B.8, dif-1, 21ur-2459, T07E3.4, F22D3.4, pdi-3, ZK1067.t1, F44E7.9, 21ur-13138, C47E8.4, pigm-1, mir-5595, mdh-1, F54E7.10, F33G12.t1, 21ur-10581,
W03C9.t1, W01H2.11, Y38F2AR.14, R07E5.16, fld-1, B0350.t1, R148.3, arf-6, Y24D9A.7, mboa-7, C34F11.10, cox-5A, F38E11.9, tag-353, T19B4.8, ruvb-1, hsr-9, ubxn-2, 21ur-6396, F53A9.9, vha-15, C08F8.9, enu-3.1, F32D8.14, M04F3.4,
VF15C11L.1, K08E5.10, sucl-1, gcy-28, C13G3.6, gmeb-1, 21ur-3995, T10B10.t1, Y55F3AR.2, cpz-2, dnj-11, F21D12.3, top-2, F52B5.9, Y48A6B.3, C16C2.8, arrd-20, K02A11.7, W06H8.12, wwp-1, supr-1, tin-9.2, attf-2, rps-28, dnj-5,
F09E10.10, F54D5.9, thoc-7, fbxa-33, 21ur-14151, T04D3.5, pqn-62, T14B4.17, C17B7.2, K07E3.4, F20D12.10, C35C5.16, sws-1, fli-1, klp-13, usp-39, F52D10.12, T13C5.6, rict-1, Y55F3BR.9, tag-131, rps-29, F25D1.11, thoc-5, F12F6.11,
Y71H2AM.3, F46E10.3, ech-2, adah-1, F27D4.4, 21ur-12945, lin-54, nrde-2, ceh-20, T06E8.6, T28B11.18, B0511.17, aip-1, T03G6.5, W07E11.1, clik-2, 21ur-10291, T14F9.t1, C37H5.15, nhr-35, Y59E1B.5, pfd-3, eef-1A.2, pqn-41, 21ur-13979,
rpl-3, hrpf-1, elt-2, mlc-2, C33G3.12, F52D10.7, imp-2, ZK892.3, his-61, F52C9.t1, 21ur-8961, F26G1.1, 21ur-9319, rfc-4, Y48B6A.23, Y95B8A.6, M01H9.3, ant-1.1, WBGene00010429, dnj-13, atfs-1, 21ur-10121, R06C1.4, B0412.6, WBGene00019359,
mrt-2, T11F1.10, scd-1, nfki-1, 21ur-14492, zig-12, C50B6.3, R01E6.10, alg-5, ZK792.10, C02B4.3, F26F4.14, chaf-2, lsy-2, rpl-37A, 21ur-14129, erp-44.1, fat-3, B0350.80, hst-6, T10B10.t2, 21ur-9015, btf-1, syx-5, set-16,
klp-11, linc-84, F22E12.10, tts-1, mrpl-45, C34C12.8, rpsa-1, nhr-119, mrpl-18, R166.2, 21ur-11480, C25A1.16, F47G9.4, K09G1.1, W02H5.11, 21ur-12468, Y34B4A.7, unc-36, unc-37, hsp-16.41, clu-1, F38A6.9, ttr-45, phdh-1, C34E11.14,
gst-1, akap-1, rpl-35, vdac-1, F15G9.t1, tufm-2, C06B8.7, osgn-1, cab-1, sls-2.17, ZC443.8, F56F3.11, C14B9.10, famh-136, pph-4.1, ZK1067.10, lin-59, F30H5.4, C04A2.9, romo-1, nfx-1, F25D7.11, B0523.6, F42A9.11, ima-1,
21ur-1908, tsp-21, linc-78, 21ur-10710, duxl-1, Y54G11A.17, 21ur-11631, T06D8.11, Y87G2A.18, C42D8.14, calm-1, zig-7, F18G5.6, F38A6.8, C51F7.4, W02H5.2, 21ur-14718, mdl-1, spc-1, xbx-6, lgg-2, C41C4.11, C41G11.20, mnk-1, F27C1.16,
21ur-7304, F35G2.8, Y48B6A.18, F55G7.1, K07A1.t1, ndab-2, prp-19, sap-140, F38G1.t2, cox-6B, spgt-1, anmt-1, snrp-3, 21ur-11572, C27H5.9, C05D2.12, C14F5.11, C14F5.10, ran-4, eea-1, scyl-1, R13G10.5, 21ur-14023, B0432.10, F54D5.18,
sup-35, 21ur-6144, Y18D10A.4, lin-14, pgp-14, cyc-1, nmat-2, 21ur-12279, rps-4, ttr-41, K02C4.8, zip-9, K12H4.5, lys-8, hmgs-1, C34C12.2, pole-1, F36H1.13, cts-1, C17C3.1, srpr-1.1, C35C5.17, 21ur-4887, znf-207, D1005.4,
trm-2A, abcf-2, F55A11.11, C15C7.12, grk-1, K01G5.10, F35G2.21, rpt-2, K05C4.2, pbs-1, C32D5.11, C37C3.9, evl-14, gtsf-1, Y5F2A.3, Y71G12B.30, hlh-11, ZK643.5, lmtr-3, 21ur-4138, rpl-29, maa-1, Y41E3.459, 21ur-9650, T03G6.6,
ugtp-1, C18D11.3, nhl-2, ncbp-1, R11.t1, erm-1, rsd-3, T03F7.15, K07C5.11, 21ur-12496, nhr-58, alh-8, bcat-1, kin-29, rga-8, C25F6.10, T04C4.3, rpl-24, ZK484.10, cyn-3, 21ur-11359, sac-2, atp-5, cpt-2, fust-1,
suco-1, aqp-10, tag-322, WBGene00195249, C05B10.19, F42D1.t1

Factor: bcl-11 (C2H2-type domain-containing protein)
